CAPRIN2
Homo sapiens, miEAA, miRTarBase mature

microRNAs (61):
hsa-let-7f-5p hsa-miR-106a-5p hsa-miR-106b-5p hsa-miR-124-3p hsa-miR-130a-3p hsa-miR-130b-3p hsa-miR-142-5p hsa-miR-17-5p hsa-miR-181a-5p hsa-miR-181b-5p hsa-miR-181c-5p hsa-miR-181d-5p hsa-miR-19a-3p hsa-miR-19b-3p hsa-miR-20a-5p hsa-miR-20b-5p hsa-miR-301a-3p hsa-miR-301b-3p hsa-miR-302a-3p hsa-miR-302b-3p hsa-miR-302c-3p hsa-miR-302d-3p hsa-miR-302e hsa-miR-3159 hsa-miR-338-5p
hsa-miR-340-5p hsa-miR-3609 hsa-miR-3666 hsa-miR-372-3p hsa-miR-373-3p hsa-miR-374c-5p hsa-miR-4262 hsa-miR-4295 hsa-miR-4473 hsa-miR-4477b hsa-miR-454-3p hsa-miR-4671-3p hsa-miR-4796-3p hsa-miR-499a-3p hsa-miR-499b-3p hsa-miR-512-3p hsa-miR-519a-3p hsa-miR-519b-3p hsa-miR-519c-3p hsa-miR-519d-3p hsa-miR-520a-3p hsa-miR-520b-3p hsa-miR-520c-3p hsa-miR-520d-3p hsa-miR-520e-3p
hsa-miR-520f-3p hsa-miR-526b-3p hsa-miR-541-5p hsa-miR-548ah-5p hsa-miR-555 hsa-miR-5590-3p hsa-miR-582-5p hsa-miR-616-3p hsa-miR-655-3p hsa-miR-759 hsa-miR-93-5p
